Organism: Rattus norvegicus
Source: Gene Ontology annotations
Aspect: biological process
Evidence codes: IDA direct assay; IMP mutant phenotype; ISO sequence orthology

Genes annotated directly (4):
- Nfatc4 (nuclear factor of activated T-cells 4): involved in, ISO
- Ntrk2 (neurotrophic receptor tyrosine kinase 2): involved in, IMP PMID:15654844; IDA PMID:1645620; IDA PMID:8627351; ISO
- Rapgef2 (Rap guanine nucleotide exchange factor 2): involved in, IMP PMID:17724123
- Tiam1 (TIAM Rac1 associated GEF 1): involved in, ISO

Genes annotated directly: acts upstream of or within, ISO (4):
- Atp1a3 (ATPase Na+/K+ transporting subunit alpha 3)
- Caps2 (calcyphosine 2)
- Slc9a6 (solute carrier family 9 member A6)
- Vps13a (vacuolar protein sorting 13 homolog A)

GO term: brain-derived neurotrophic factor receptor signaling pathway
The series of molecular signals generated as a consequence of a brain-derived neurotrophic factor receptor binding to one of its physiological ligands.
Identifier: GO:0031547
Synonyms: BDNF receptor signaling pathway; BDNF signalling pathway; brain-derived neurotrophic factor receptor signalling pathway
Parent terms: is a cell surface receptor protein tyrosine kinase signaling pathway
